# normal meiotic spindle

Organism: Schizosaccharomyces pombe
Source: PomBase single-locus phenotype annotations

A physical cellular phenotype in which the meiotic spindle is normal (i.e. indistinguishable from wild type) with respect to structure, composition, location, and orientation.

Genes whose perturbation gives this phenotype (3):
- ark1 (aurora kinase): ark1+ (wild_type, Overexpression, microscopy) PMID:26696398
- dhc1 (dynein heavy chain, minus-end directed microtubule motor Dhc1): dhc1-d2 (unknown, Not assayed or wild type, microscopy) PMID:10366596
- sad1 (protein Sad1): sad1.2 (amino_acid_mutation, Not assayed or wild type, microscopy) PMID:27889481

Identifier: FYPO:0004160
Synonyms: normal spindle during meiosis; normal spindle during meiotic nuclear division
Parent terms: is a normal spindle
